Organism: Mus musculus
Source: miEAA, miRWalk GO mature

microRNAs (1):
- mmu-miR-1a-3p

microRNA set: GO0032982 myosin filament
